RNA polymerase I core promoter sequence-specific DNA binding
Gallus gallus, Gene Ontology annotations

Binding to a regulatory region composed of the transcription start site and binding sites for transcription factors of the RNA polymerase I transcription machinery. This site is often referred to as the CORE element. In mammalian cells, the CORE element functions in conjunction with the Upstream Control Element (UCE), while in fungi, protozoa, and plants, the CORE element functions without a UCE.

Identifier: GO:0001164
Synonyms: RNA polymerase I CORE element sequence-specific DNA binding
Parent terms: is a core promoter sequence-specific DNA binding; is a RNA polymerase I transcription regulatory region sequence-specific DNA binding
Aspect: molecular function
Evidence codes: IBA biological aspect of ancestor; IEA electronic annotation; ISS sequence or structural similarity

Genes annotated directly (7):
- TAF1C (TATA-box binding protein associated factor, RNA polymerase I subunit C): enables, IBA; IEA
- SMARCB1 (SWI/SNF related, matrix associated, actin dependent regulator of chromatin, subfamily b, member 1): contributes to, IEA
- SMARCA4 (SWI/SNF related, matrix associated, actin dependent regulator of chromatin, subfamily a, member 4): contributes to, IEA
- UBTF (upstream binding transcription factor, RNA polymerase I): enables, IBA; IEA
- RRN3 (RRN3 homolog, RNA polymerase I transcription factor): enables, IEA
- TAF1B (TATA-box binding protein associated factor, RNA polymerase I subunit B): enables, IEA; IBA; ISS
- TBP (TATA-box binding protein): enables, IEA
